Pyridoxamine-5-phosphate deficiency-developmental and epileptic encephalopathy
Homo sapiens, Orphanet rare diseases and associated genes

A very rare neonatal epileptic encephalopathy disorder characterized clinically by onset of severe seizures within hours of birth that are not responsive to anticonvulsants, but are responsive to treatment with pyridoxal phosphate.

Identifier: ORPHA:79096
Parent terms: is a Disorder of pyridoxine metabolism; is a Disorder of other vitamins and cofactors metabolism and transport; is a Neurometabolic disease; is a Neonatal/infantile-onset epilepsy syndrome; is a Metabolic neurotransmission anomaly with epilepsy; is a Rare syndromic intellectual disability without multiple congenital anomalies/dysmorphic syndrome

Associated genes (1):
- PNPO (pyridoxamine 5'-phosphate oxidase): disease-causing germline mutation(s) (loss of function), PMID:15772097
